# hereditary spastic paraplegia 13

Organism: Xenopus tropicalis
Source: Alliance of Genome Resources disease annotations
Evidence codes: IEA electronic annotation

A hereditary spastic paraplegia that is characterized by a pure form of the disease with late onset and has material basis in mutation in the HSPD1 gene on chromosome 2q33.

Associated genes (1):
- hspd1 (heat shock protein family D (Hsp60) member 1): implicated via orthology, IEA based on HSPD1 (Hsa), Hspd1 (Mmu)

Identifier: DOID:0110766
Synonyms: autosomal dominant spastic paraplegia 13; SPG13
Parent terms: is a autosomal dominant disease; is a hereditary spastic paraplegia
